Phenotype: Iron accumulation in substantia nigra
Species: Homo sapiens
Database: Human Phenotype Ontology gene annotations
Description: An anomalous build up of iron (Fe) in the substantia nigra.
Identifier: HP:0012678
Parent terms: is a Iron accumulation in brain; is a Abnormal substantia nigra morphology

Genes with this phenotype in their diseases (4):
- FTL (ferritin light chain): Neuroferritinopathy (ORPHA:157846, frequent)
- TBCE (tubulin folding cofactor E): Early-onset progressive encephalopathy-spastic ataxia-distal spinal muscular atrophy syndrome (ORPHA:496756, occasional)
- VPS41 (VPS41 subunit of HOPS complex): spinocerebellar ataxia, autosomal recessive 29 (OMIM:619389, 1/8)
- WDR45 (WD repeat domain 45): Beta-propeller protein-associated neurodegeneration (ORPHA:329284, frequent)
